Organism: Homo sapiens
Source: miEAA, miRPathDB GO Biological process mature

microRNAs (1):
- hsa-miR-149-5p

microRNA set: protein localization to cytoskeleton
